fructose biosynthetic process
Canis lupus familiaris, Gene Ontology annotations

The chemical reactions and pathways resulting in the formation of fructose, the ketohexose arabino-2-hexulose.

Identifier: GO:0046370
Synonyms: fructose anabolism; fructose biosynthesis; fructose formation; fructose synthesis
Parent terms: is a fructose metabolic process; is a hexose biosynthetic process
Aspect: biological process
Evidence codes: IBA biological aspect of ancestor

Genes annotated directly (1):
- SORD (sorbitol dehydrogenase): involved in, IBA
